Organism: Xenopus tropicalis
Source: Gene Ontology annotations
Aspect: molecular function
Evidence codes: IBA biological aspect of ancestor; IEA electronic annotation

Genes annotated directly (1):
- coasy (Coenzyme A synthase): enables, IEA; IBA

GO term: pantetheine-phosphate adenylyltransferase activity
Catalysis of the reaction: ATP + pantetheine 4'-phosphate = 3'-dephospho-CoA + diphosphate.
Identifier: GO:0004595
Synonyms: ATP:pantetheine-phosphate adenylyltransferase activity; phosphopantetheine adenylyltransferase activity
Parent terms: is a adenylyltransferase activity
